Organism: Bos taurus
Source: Gene Ontology annotations
Aspect: molecular function
Evidence codes: IEA electronic annotation; ISS sequence or structural similarity

Genes annotated directly (1):
- PGP (phosphoglycolate phosphatase): enables, ISS; IEA

GO term: sn-glycerol 1-phosphatase activity
Catalysis of the reaction: H2O + sn-glycerol 1-phosphate = glycerol + phosphate.
Identifier: GO:0000121
Parent terms: is a phosphatase activity
